SCRN3 (Homo sapiens): relations recorded in MSigDB transcription factor motif sets

SCRN3 has its expression controlled by FOXC1; FOXF2; FOXO1; FOXO3; FOXO4.